# CD1C

Organism: Homo sapiens
Source: Harmonizome dataset Pathway Commons Protein-Protein Interactions
Set type: interacting protein
Association: protein-protein associations from low-throughput or high-throughput protein-protein interaction data
Measurement: association by data aggregation

CD1c molecule. This gene encodes a member of the CD1 family of transmembrane glycoproteins, which are structurally related to the major histocompatibility complex (MHC) proteins and form heterodimers with beta-2-microglobulin. The CD1 proteins mediate the presentation of primarily lipid and glycolipid antigens of self or microbial origin to T cells. The human genome contains five CD1 family genes organized in a cluster on chromosome 1. The CD1 family members are thought to differ in their cellular localization and specificity for particular lipid ligands. The protein encoded by this gene is broadly distributed throughout the endocytic system via a tyrosine-based motif in the cytoplasmic tail. Alternatively spliced transcript variants of this gene have been observed, but their full-length nature is not known. [provided by RefSeq, Jul 2008] (NCBI Entrez Gene Database, 911)

Genes (3):
CD1B CD1A CD8A

Link: http://www.ncbi.nlm.nih.gov/gene/911
